# Coronavirus infectious disease

Organism: Homo sapiens
Source: Alliance of Genome Resources disease annotations
Evidence codes: IAGP association of genotype and phenotype; IEA electronic annotation; IMP mutant phenotype

A viral infectious disease that has material basis in Coronavirus.

Associated genes (16):
- ACE (angiotensin I converting enzyme): implicated, IMP PMID:17108019
- CCR1 (C-C motif chemokine receptor 1): implicated via orthology, IEA based on Ccr1 (Mmu)
- CCR2 (C-C motif chemokine receptor 2): implicated via orthology, IEA based on Ccr2 (Mmu)
- CCR5 (C-C motif chemokine receptor 5): implicated via orthology, IEA based on Ccr5 (Mmu)
- CD209 (CD209 molecule): implicated, IMP PMID:20864747
- CXCL1 (C-X-C motif chemokine ligand 1): marker via orthology, IEA based on Cxcl3 (Rno)
- CXCL2 (C-X-C motif chemokine ligand 2): marker via orthology, IEA based on Cxcl2 (Rno), Cxcl3 (Rno)
- CXCL3 (C-X-C motif chemokine ligand 3): marker via orthology, IEA based on Cxcl3 (Rno)
- EGFR (epidermal growth factor receptor): implicated via orthology, IEA based on Egfr (Mmu)
- MBL2 (mannose binding lectin 2): implicated, IAGP PMID:15838797
- MUC4 (mucin 4, cell surface associated): implicated via orthology, IEA based on Muc4 (Mmu)
- MYD88 (MYD88 innate immune signal transduction adaptor): implicated via orthology, IEA based on Myd88 (Mmu)
- PPP1R14C (protein phosphatase 1 regulatory inhibitor subunit 14C): implicated via orthology, IEA based on Ppp1r14c (Mmu)
- SERPINE1 (serpin family E member 1): implicated via orthology, IEA based on Serpine1 (Mmu)
- SFTPD (surfactant protein D): marker via orthology, IEA based on Sftpd (Rno)
- TICAM2 (TIR domain containing adaptor molecule 2): implicated via orthology, IEA based on Ticam2 (Mmu)

Further genes annotated to more specific terms (133):
A2M ABO ACE2 AGTR1 ALB ANGPT2 ANPEP BDH1 BPI BTK C1QB C3 C4BPA C4BPB C5AR1 CALCA CASP3 CASP9 CCL2 CCL27 CCL3 CCL4 CCL5 CCL7 CCL8
CD14 CD3E CD4 CD68 CD8A CD9 CEACAM8 CFH CLCF1 CLEC4M CRP CSF1 CSF2 CSF3 CTSD CTSL CTSS CXCL10 CXCL16 CXCL5 CXCL6 CXCL8 CXCL9 DPP4 ELANE
F2 F3 FGF2 FGF7 FSHB FTH1 FTL FUT2 GC GFAP GH1 GSTT1 GZMB HBB HGF HLA-B HLA-C HLA-DRA HLA-DRB1 HP IFITM3 IFNB1 IFNG IFNL1 IGF1
IL10 IL12RB1 IL13 IL17A IL18 IL1B IL1R1 IL2 IL2RA IL2RB IL2RG IL4 IL6 IL7 IL9 IRF3 ITGA2B KIR3DS1 LCN2 LGALS3 LHB MB MICA MMP1 MMP2
MMP8 MSR1 NEFL NFIL3 NPPB NRP1 PDGFB PECAM1 PLAT PLG POMC PRL RAB31 RETN S100A8 SELE SERPINA3 SERPINF2 SERPING1 SLPI STAT1 TGFB1 THBD THBS1 TLR2
TLR3 TLR7 TLR8 TNF TNNT2 TSHB VDR VEGFA

Identifier: DOID:0080599
Synonyms: Coronavirus infection; Coronavirus Infections
Parent terms: is a Coronaviridae Infections
Child terms with annotated genes: COVID-19 (93); Middle East respiratory syndrome (1); severe acute respiratory syndrome (59)
